# OS252

Organism: Homo sapiens
Source: Harmonizome dataset DepMap CRISPR Gene Dependency
Set type: cell line
Association: gene-cell line associations by sensitivity of cell line to gene knockdown
Measurement: relative cell proliferation

Osteosarcoma cell line (Cancer Dependency Map)

Genes (932):
LDHC, ORM1, SH3GLB1, AIM2, C7orf57, PBOV1, GSPT2, HTRA1, HIBADH, ARHGEF10, ZNF697, GPR65, APOBR, SERPINB4, SFTPC, ASB15, NUDT1, RAB11FIP2, TAS2R16, CCDC178, ZNF415, DTHD1, DLC1, GRIA3, CDH22,
CDKN1C, RASGRF1, TMEM109, GNG2, HEXB, HS3ST3B1, RAB23, CST8, FAM111B, TAS2R41, FAM53B, CLRN1, SERGEF, PYCARD, RBM44, MORC3, GALNT12, SLC25A13, YY2, CDH19, COBL, MYO1F, RBM43, CAMK4, MLH3,
DEAF1, ZNF292, LNPEP, DECR1, RHBDD1, P3H2, C20orf96, KLHDC10, CARD6, ZNF624, ERAP1, ARFGEF3, DNAAF4, GCNT2, SESN1, CNNM3, RWDD1, CEP15, TSPAN33, ANTXR2, ZNF491, CYP2J2, LIX1L, STEAP1B, RBBP9,
DUS4L, RP1L1, OR8B3, ACADSB, SECISBP2L, TMEM139, TDRD3, SNRPN, APOBEC3B, SCYL3, TAS2R10, KCNK12, CTF1, PPARA, SMAD9, SP4, ZC3H6, HES5, PDE1C, L3MBTL1, LRRC8E, ECI2, PPFIA1, RBFOX1, ZNF518B,
PRKAB2, DHX32, TRIM6, ALDH1B1, TRHDE, SNPH, STRN3, TMC5, TRIM77, DUSP9, ASTN2, ZNF174, MATN4, SIKE1, CHD2, ARRDC5, MINDY4, PTGR1, KATNAL2, PAX4, TNFSF8, SH2D3A, CCDC50, NKD1, TBX15,
PLA2G6, SVOPL, FHIP1B, NLGN4X, POFUT4, PRLR, DACT1, ENTR1, CRYGN, CNBD1, TGFBR3L, OVCA2, TRIM26, FEZF1, CYP3A4, CLPSL2, PABPC3, GFOD2, CTXN2, ABCA3, ODAD3, CREB3L4, IFT25, BCL2A1, TSPAN1,
CNTNAP5, HLA-DMA, CNDP1, SIRPB2, ARSH, PTGER1, TMEM25, CCDC28B, DAZL, MYO15A, TMIGD2, MEIOB, CCDC62, TCTN2, ZNF106, PCDHB16, TRPV1, DNAH14, PCDH20, EIF4EBP1, KIRREL2, SAYSD1, GMNC, SLAIN2, ART3,
SLFN5, ELOVL1, DEFB119, BTRC, TMEM135, COL6A1, FAM219B, CLTB, GNG3, GHR, CACNA1D, GNRH1, MUC17, EFR3B, EPPIN, VASH2, MYOZ3, OR6C65, SLC33A2, TMX3, RCN1, OTULIN, SIDT2, TNRC18, PSG1,
ZNF445, BTBD10, CSMD1, GH2, GNRH2, GABPB2, STRIP2, OR6C74, MMP7, PRDM9, HES3, ITGB4, C5orf15, DPY19L3, UCK1, USP25, DEFB128, KCTD18, UGGT2, MCEE, FGF17, SFXN1, ZNF557, DPY19L4, TOR1A,
OR51D1, BPNT1, MIEF2, ASTN1, TGFB1, ATP5MK, C1QTNF8, FZD1, SPMIP5, HESX1, PIP5K1C, GAL3ST4, ACYP2, C1orf56, LRRC47, MACC1, KCNT2, BCAS4, OLAH, CCDC3, TXK, CDHR4, ULK2, PNPLA6, SMTNL2,
HOXD1, OR2L2, ARL6IP5, ANO5, MAST1, CCDC198, PCDHB10, FHL1, ARPC5L, PDIA4, SERPINB13, CLDN25, ANP32E, EMX1, LIAT1, MAPK12, DNAH5, EVC, GABRA4, GAPT, KLK7, METTL25, ARMCX3, UGT1A4, PODXL,
MORN3, WNT6, FLACC1, TMEM63B, PIGP, CD3G, GPR18, RPS6KA3, PHLDA3, RTN4, GTSF1, HLA-DQA2, DAOA, CDC42EP4, HSD17B8, ADAMTSL3, TSNAX, CD36, WDR72, MAGED2, GALNT4, JOSD1, ZSCAN20, PHF3, NRN1,
CFAP20DC, SLCO2A1, DBT, OR2C3, RNF135, TSPAN13, LTAP1, GDA, SLC22A2, RGS4, C1orf159, GAP43, FKBP7, MGST3, NME5, EFHC1, SPOPL, HLA-B, RARB, TMEM260, SVEP1, SLC71A2, TGFB2, SYN3, DLEC1,
ANXA2R, PKDREJ, CABYR, BTG1, ARPC5, BLTP3A, BCDIN3D, ACP4, EMCN, SLC39A13, COPS9, CACNG2, MAGEE1, NLRP11, CEMP1, NOX1, AGRN, ZNF813, ABCG1, GASK1A, OPN1LW, AFF2, EMILIN3, SMOC2, CPLANE2,
GDF10, BBOF1, FKBP11, KIF21B, PIGY, NOS3, PLPPR1, CCR10, TRIP11, RABGAP1, FAM20C, MRI1, RASD1, ARB2A, DIRAS1, ADGRE2, TDRKH, TNC, DYTN, HSPB1, ASB5, WIF1, SCN2A, EFNA4, TBCEL,
ZSCAN32, PIK3CB, MKKS, ELAPOR2, FADS6, ZNF266, HOXC10, IP6K3, ZNF841, PPM1J, CLEC1B, CA14, C4orf51, HOXC13, DUSP7, BCL7C, SEMA4F, RIPOR3, H2AP, NECTIN3, DEFB135, TMEM169, UGDH, DRGX, GPC4,
HSF2, SEMA3A, PPP4R3A, TRDN, SAXO2, PIK3R2, PROX2, CA5B, PBLD, MEX3A, ARHGAP5, DPYSL2, ABCB4, PALMD, REPS1, CFAP36, PCDHB8, BEND2, NT5C2, FUT9, HMGA2, SEC61A2, TMPPE, VAT1L, AKAP14,
EFCAB13, CST5, IGF2R, TLR2, TM9SF4, RAVER2, MMP26, NRARP, ZNF780B, ZNF620, HABP4, APOBEC3H, RPRML, NUDT17, FSHB, RILPL1, RAVER1, THOP1, PYDC1, TSBP1, GNAO1, ZNF322, TCEAL1, TRMT61B, DBI,
HNRNPH2, H3C10, C6orf58, APCS, SERPINA10, ZGRF1, PRDX5, NXPH1, SHC3, FN3K, SPPL2C, B4GALT5, SPRR4, ZNF329, EPN3, TRIM5, TMED5, CC2D2B, C9, NEK7, CASP9, AP1S2, NSUN6, SENP2, KCNAB3,
MS4A2, LRRC70, CRTC1, FAM47C, RAD54L2, LAYN, MXD4, AIF1L, UGT8, EFCAB11, PRKCA, CLEC3B, ZNF223, NME9, SDC4, BNIP3, ZNF263, SLC35A4, MSANTD2, ABHD13, POGLUT3, ZNF177, HCFC1R1, ZDHHC7, F13B,
LPAR6, TBC1D26, ATP8A2, CACNG6, RAB12, SPNS1, MFNG, NTSR2, ZNF311, UTS2B, HLA-DQA1, ZSCAN25, H2BC18, SFT2D1, TTC33, RFXAP, KIFC1, THRB, DPYD, CUTA, A2M, ARRDC1, KRTAP23-1, CRB1, DOK6,
ASB7, POU5F2, ATG2B, RANBP9, TNFRSF9, DHRS7, TAP1, ZNF586, ISM1, OR51M1, VCPKMT, RABL6, ZC3H11D, BHLHE41, CHN2, DNAJC6, TOR4A, TUSC2, MYBPHL, ZNF746, VAMP4, TOMM20L, CLN3, INPP5F, HDIP1,
TNFSF15, ARHGEF15, MIP, MFGE8, CIMIP4, CST9L, CCDC91, H4C3, LYPD4, ENPP6, TEKT2, SLC16A4, FBN3, ABHD16A, ZNG1A, PIGO, KRABD1, PRMT6, ECHDC3, RAP2A, GJB7, CCDC122, COL6A3, TAC4, CTRB2,
SLC46A3, ANKZF1, CASP14, NIPA1, ZNF214, KLRG2, C16orf89, VSX1, ZNF562, NHSL1, HPS4, RANBP3L, FRMD3, CYB5R3, ULBP3, PRRC2C, RERGL, LPAR5, SEMG1, DNM3, ACP6, AFF3, METTL26, HSPA4L, PPM1L,
FRK, CD44, PHKG2, PXMP2, MAK, EGLN1, SMO, MYLK, TPBG, SNCAIP, PKIB, ADAMDEC1, SULT1C4, DLGAP3, JMJD4, ARHGAP27, CAPN6, STIM2, LRRC1, EDEM2, UBA7, ADAMTS6, OR1N1, CEACAM1, FAXC,
AGPAT3, CHM, ZACN, H4C7, CTSV, QTGAL, SERTM1, CRTC2, SULT6B1, TAPBP, GPRIN1, ABHD2, TTLL4, TOR1AIP1, MAP3K6, GPATCH11, NUDT16L1, ELFN1, ASB6, APOH, TIPE2, MTNAP1, BDNF, PRDX4, CFAP300,
RRP8, MYH13, MOAP1, GATM, CDCP1, CPA3, ZNRD2, PRICKLE2, C4orf36, HBZ, C5orf46, ZNF587, RAB4A, SLC39A12, MARCHF7, MPDZ, C22orf23, LY96, ANGPT2, ZNF530, OR10W1, S100A5, HOXD10, DIPK1A, REM1,
CEP76, DEFB131A, SLIRP, TMEM145, MTTP, BTNL8, BSPRY, MT1H, ZNF92, BTN3A3, TRPC4, SPACA9, DENND5A, KRTAP12-3, ACSS1, KLHL26, PDXP, PHF7, IGSF22, NRGN, KBTBD6, TAS2R4, SKIDA1, SERPINB12, PLXNA4,
LRRIQ4, RBPJL, FUBP3, GPR82, MAGEH1, PMCH, OGFOD1, OR51V1, ANKRD39, DCD, FAM24A, TRIM46, SLC7A7, RALB, MTNR1A, DNAJC5B, RAB39A, OR7G3, TCP11, SAMD3, DHRS3, KRTAP9-6, METRN, CIMIP6, CRAT,
CDH6, REG4, LYZL6, EDN1, DRD5, KCNE3, ATP2C1, TM2D3, ZNF181, PTPN12, MT1M, CKS2, PITPNM3, PCYT1B, KIAA0586, SLC19A3, PRSS57, KCNN3, IL12RB2, LIPM, HELB, CUL9, KMO, DUSP19, OR10A5,
LST1, IFFO1, ARHGEF39, CD163, GPR150, PCDHB2, GRPEL2, CFHR3, ANKK1, CCL8, MTF2, CD200R1, VWC2L, COL8A2, PAPPA, ZDBF2, AMIGO3, PPP1CC, HMCN1, KRTAP21-2, HM13, SBK1, ROPN1L, PCDHA12, AHCYL2,
CNPY1, C12orf60, FIBP, ZNF782, RHBDF1, CDKN3, KRT38, CRX, NLRP8, ZNF804A, ZNF157, MEIOC, YPEL3, TMC6, RIN2, KLHL27, ARRDC2, CMTM6, FMNL1, MARCHF4, RNPEP, STUB1, ADAM33, BARX1, CCDC169,
LRRN1, PGM2, SV2A, DYNLT1, STARD3NL, ZFAND2A, SLC13A5, REEP2, MTAP, REX1BD, EFNA3, IL36B, KCTD8, JAK3, PHTF1, COG2, TTC13, TP53INP1, SLC22A1, HOXC9, CC2D2A, PSKH1, KPRP, DCAF17, ZNF79,
PGAP6, SORD, ZNF44, HP1BP3, CD300LB, OR6X1, JAKMIP2, OR51Q1, ZNF419, OR4K17, PPBP, SIMC1, E2F3, NUDT12, POU3F3, PDHX, GALC, ATOH8, NISCH, UCP2, NAP1L3, STMN4, PTPRM, OCEL1, PRKACA,
MRC1, NTN5, KRT20, CBR3, KIF27, NTS, SLC1A1, BHMT, SRGAP1, SMCO2, CATSPER4, ATP10D, RAB11A, SUSD1, OOSP2, SPESP1, NIPSNAP3A, PGK2, TPP2, KIF5B, ENKD1, PLPP2, ACP2, KCNJ9, H2AC21,
TRIM32, TRIM60, SVBP, CRP, RPS6KA2, LRRC71, DNAAF9, SLC14A2, SELENOS, TACR1, INIP, PCDHB3, PDHA2, DNAJC5G, NRCAM, BACE1, ATP9A, AGBL1, KRT28, CD1A, RIC3, GPR75, PCP4, BMP2K, NAA16,
CPA2, TMEM208, ZC2HC1B, DDX19A, PKD2L1, SLTM, KRTAP4-6, ZKSCAN4, ZNF451, OR2D2, ZNF441, APBB1, NEB, NAV1, PARPBP, KISS1, P3H4, SEMA6C, ATP8A1, RAB15, ZNF687, NAV3, APH1A, CD83, MNS1,
PPFIA2, TBX3, TWF2, HSPB7, MICAL2, TUBA4A, SAMD15

Link: https://depmap.org/portal/cell_line/ACH-001814
